Organism: Homo sapiens
Source: CellMarker 2.0
Tissue: Retina
Condition: normal

Marker genes (1):
- class III beta-tubulin: experiment (PMID 7789418)

Cell type: Pigment epithelial cell, Retina
Cell Ontology: CL:0002586
Papers: Class III beta-tubulin in human retinal pigment epithelial cells in culture and in epiretinal membranes. Experimental eye research 1995 (PMID 7789418)
